Organism: Sus scrofa
Source: Gene Ontology annotations
Aspect: biological process
Evidence codes: IEA electronic annotation

Genes annotated directly (3):
- RB1 (RB transcriptional corepressor 1): involved in, IEA
- TP53INP1 (tumor protein p53 inducible nuclear protein 1): involved in, IEA
- TSKU (tsukushi, small leucine rich proteoglycan): involved in, IEA

GO term: negative regulation of myofibroblast differentiation
Any process that stops, prevents or reduces the frequency, rate or extent of myofibroblast differentiation.
Identifier: GO:1904761
Synonyms: down regulation of myofibroblast cell differentiation; down regulation of myofibroblast differentiation; down-regulation of myofibroblast cell differentiation; down-regulation of myofibroblast differentiation; downregulation of myofibroblast cell differentiation; downregulation of myofibroblast differentiation
Parent terms: is a negative regulation of cell differentiation; is a regulation of myofibroblast differentiation
Regulates: negatively regulates myofibroblast differentiation
